Organism: Homo sapiens
Source: Enrichr library Rummagene transcription factors
Set type: gene sets mined from supplementary tables of open-access papers
Resource: https://rummagene.com/

Genes (1189):
ABCA1 ABCA8 ABCC1 ABCC3 ABCC6 ABHD12 ABR ACADVL ACLY ACMSD ACOX1 ACSF3 ACSS1 ACSS3 ACTR2 ACVR1 ACYP2 ADAM12 ADAM19 ADAM9 ADCY1 ADCY3 ADCY5 ADCY9 ADGRB3
ADGRF3 ADGRG5 ADGRL2 ADORA1 ADORA2B AEN AGFG2 AHCYL2 AHNAK AHNAK2 AKAP1 AKAP6 AKR1B1 AKR1B10 AKR1B15 AKR1C1 AKR1C2 AKR1C3 AKR1C4 ALDH18A1 ALDH1A1 ALDH5A1 ALKBH3 ALMS1 AMBRA1
AMFR ANAPC7 ANG ANGPT1 ANKRD11 ANKRD33B ANP32A ANP32CP ANTXR1 ANXA1 ANXA10 ANXA13 AOPEP APBB2 APOH APPBP2 AQP3 ARFGEF2 ARHGAP23 ARHGAP27 ARHGAP33 ARHGEF10 ARHGEF11 ARHGEF3 ARID1B
ARNT2 ARPC2 ARRB2 ARSB ASAP2 ASPH ATG13 ATG16L2 ATOH8 ATP1B3 ATP2B1 ATP2B4 ATP6V0A1 ATP6V0E1 ATP6V1A ATP6V1E2 ATP6V1H ATP8B4 ATXN7L1 AVEN AXL AZIN1 B4GALNT3 B4GALT4 B4GALT5
B9D1 BACH1 BATF3 BAZ1B BBC3 BBX BCAM BCAS3 BCCIP BCHE BCKDHB BCL3 BCL7C BCL9 BCORL1 BICDL1 BIN2 BLCAP BLM BMAL2 BMP6 BMPR1B BOC BPGM BPNT2
BRSK2 BTG2 C3 C4BPA C5AR1 CA11 CA9 CAB39 CACNG4 CACNG6 CADM4 CALCA CALY CAMK1D CAMKK1 CAMKMT CAPG CARS1 CASK CAST CASZ1 CAVIN1 CCDC184 CCDC198 CCDC91
CCND3 CCNG2 CCNK CCNY CCT7 CD14 CD302 CD44 CD55 CD82 CD9 CDC42BPG CDC42EP5 CDC6 CDCA7 CDCA7L CDK13 CDS2 CDYL CEACAM1 CEACAM21 CEACAM5 CEACAM6 CEACAM7 CEBPG
CEBPZ CELSR1 CEMIP CEP112 CEP250 CERS6 CERT1 CFAP44 CFH CFI CFL1 CHD3 CHFR CHID1 CHKA CHMP3 CHN1 CHN2 CHRAC1 CHST11 CHSY1 CHURC1 CLCF1 CLCN5 CLDN1
CLDN2 CLIC4 CLIP4 CLN6 CLN8 CLNS1A CLPB CLSTN3 CMTM7 CNNM2 CNOT10 CNPY4 CNTLN CNTN1 CNTNAP3 CNTNAP3B CNTNAP3C COL4A5 COL5A2 COL6A1 COX16 COXFA4L2 CP CPA4 CPD
CPE CPEB4 CPLX2 CPM CPOX CPPED1 CPS1 CPVL CREB3L2 CREB5 CREBBP CRELD1 CRIM1 CRLS1 CRYM CSGALNACT1 CSGALNACT2 CTAGE1 CTAGE15 CTAGE4 CTAGE6 CTAGE8 CTAGE9 CTC1 CTNNBL1
CTNND1 CTNND2 CUX1 CYB5R4 CYBRD1 CYFIP2 CYP1B1 CYP2B6 CYP2S1 CYP3A5 CYP4F11 CYP4F12 CYP4F2 DBN1 DCAF4 DCAF4L1 DCAF4L2 DCBLD2 DDRGK1 DDX59 DECR1 DEDD DEFB1 DENND1A DENND2B
DENND3 DENND4A DEPTOR DERA DGKD DGKH DGUOK DHRS1 DHRS3 DHRS4 DHRS4L1 DHRS4L2 DHRS7 DIPK1A DLD DLG4 DLGAP4 DMAC1 DMKN DMTN DNAJB11 DNHD1 DNPEP DOCK8 DPY19L1
DPYSL2 DSCAML1 DTD1 DTL DTX1 DYNC1LI1 DYRK1A EBF1 EBI3 EBNA1BP2 ECE1 EDAR EGR1 EGR2 EHBP1 EHD2 EHF ELF4 ELK4 ELL2 ELMO2 EME1 EML4 ENDOD1 ENOX2
ENTPD6 EPB41L1 EPCAM EPDR1 EPHB2 EPHX1 EPHX2 ERGIC1 ERGIC2 ERICH4 ERLIN1 ERMP1 ERN1 ERO1B ERP44 EVL EVPL EXOC4 EXOSC5 F11R F2RL2 FA2H FABP1 FAF2 FAIM2
FAM117A FAM131B FAM13A FAM149A FAM167A FAM169A FAM81A FANCI FBLN1 FBLN5 FBN1 FBXO17 FBXO22 FBXW4 FCGBP FDFT1 FDXR FEM1B FERMT1 FEZ2 FGD4 FGF2 FGL1 FHL2 FIZ1
FLNB FLOT2 FLRT1 FMNL2 FMO5 FN1 FN3KRP FNDC3A FOSB FOXN3 FOXP1 FRMD3 FSTL4 FURIN FUS FUT8 FYB1 GABRA5 GALM GALNT1 GALNT10 GALNT14 GALNT6 GALNT7 GALNTL6
GAS2 GCNT2 GDA GDAP1 GDPD5 GFPT1 GGA3 GGCX GGH GLCCI1 GLCE GLI2 GLIS3 GLP2R GLTP GMDS GMFB GNB5 GNE GNPAT GNPTAB GOLGA1 GOLGA4 GOSR1 GPATCH8
GPC6 GPCPD1 GPR35 GPR75 GPRIN3 GPT2 GPX3 GRAMD1A GRAMD1B GRB10 GRID1 GSK3B GSN GSTA1 GSTA2 GSTA3 GSTA5 GTF2A2 GTF3C4 GXYLT2 H1-10 HADHB HAT1 HAVCR1 HAX1
HDLBP HEATR5A HERPUD2 HGD HHIPL2 HIBADH HIBCH HIP1 HIPK2 HIPK3 HK1 HLA-DMA HLF HM13 HMG20A HNF1A HNF1B HNF4A HS2ST1 HSBP1 HSD17B4 HSDL2 HSP90B1 HSP90B2P HSPBP1
IDH2 IDS IFITM10 IFNGR1 IFRD1 IFT57 IGF1R IGF2BP1 IGFBP4 IGSF11 IGSF8 IL1R2 IL6R ILKAP IMMT IMPA2 INPP5A INSIG2 INSR IP6K2 IQGAP2 ISG20 ITGA2 ITGA5 ITGAV
ITGB1 ITGB4 ITGB5 ITGB6 ITGB8 ITPKC ITPR2 JADE1 JARID2 JCAD JDP2 JPH3 JUP KANK1 KATNAL2 KCNA2 KCNC4 KCNJ16 KCNK3 KCNK6 KCNMA1 KCNN4 KCNQ1 KCNT2 KCTD15
KDM5B KIAA0319L KIDINS220 KIF13B KIF21B KIF3C KIFC2 KIRREL2 KLF13 KLF7 KNDC1 KREMEN1 KRT6A KRT6B KRT6C KRT8 KRT80 KRT81 KRT86 KSR1 L3MBTL3 LAMA3 LAMB1 LANCL2 LARP1
LEF1 LGI3 LGMN LGR6 LHFPL2 LIMA1 LIMCH1 LMTK2 LONP2 LOXL2 LPAR3 LPCAT4 LRFN1 LRFN3 LRP1 LRP5 LRRC20 LRRFIP1 LRRFIP2 LRRK2 LRRN2 LSM14A LTBP1 LTBP4 LUC7L3
LY6E LYSMD3 MAGED1 MAGI2 MAGI3 MAML2 MAML3 MAN1A1 MAN1C1 MAN2A1 MANBAL MAP1B MAP2 MAP2K6 MAP3K14 MAP4K4 MAPK14 MAPT MARK2 MAST4 MB MCCC2 MCF2L MCM8 MCRS1
MCU MECOM MECP2 MED1 MEGF6 MEGF8 MESD METTL9 MEX3A MGAM MGAT5 MGLL MGRN1 MIA2 MICU1 MID1 MIGA1 MINDY2 MINK1 MIOS MKKS MLLT3 MMD MORC4 MPRIP
MPZ MRPL21 MRPL33 MRPL48 MRTFA MSL1 MSRA MSRB3 MTA2 MTMR3 MTMR4 MTOR MTREX MYCBP2 MYH10 MYLK MYO10 MYO18A MYO1A MYO1B MYO1D MYO5C MYO7B MYO9B NAA20
NAB1 NACA NACC2 NAGK NAP1L1 NAV2 NCALD NCAPD2 NCAPG2 NCK2 NCKAP5L NCOA2 NCOA3 NCOA5 NCOR2 NDFIP1 NDRG1 NDUFA9 NDUFAF8 NDUFB2 NEB NEDD4 NEDD9 NEMP2 NEO1
NETO2 NFE2 NGRN NIBAN1 NID2 NKIRAS1 NMD3 NOC3L NOSTRIN NPHP4 NR2F2 NR3C1 NR4A2 NRBP1 NRCAM NSDHL NSF NSMAF NSMCE1 NSRP1 NTAQ1 NTRK3 NUBP1 NUCB1 NUCB2
NUTF2 NXN OAS3 OLFML2A OPA3 OPRL1 OR51E2 OS9 OSBPL3 OSBPL6 OVOL2 OXSR1 P3H2 P4HA3 PABIR1 PAFAH1B1 PAIP1 PAIP2B PALMD PANK2 PAPOLA PAPPA PARN PARP1 PARP12
PARP14 PARP9 PASK PBX1 PC PCCA PCCB PCDH9 PCDHA2 PCLO PCMTD1 PCSK6 PDCD6 PDE11A PDE1A PDE7B PDIA5 PDIA6 PDSS2 PEA15 PELI1 PEMT PEX11A PFAS PFKFB3
PGM2L1 PHC1 PHC2 PHF2 PHKA1 PHKB PIEZO2 PIGN PIK3C2B PIP4K2B PIR PITPNA PKLR PKP2 PKP4 PLA2G4A PLA2R1 PLAGL2 PLCG1 PLEKHA2 PLEKHG2 PLEKHM1 PLEKHO2 PLIN1 PLOD2
PLXNC1 PMEPA1 PMVK PNN PNO1 PNPLA7 POF1B POFUT1 POLN POLQ POLR2A PON2 PON3 POP1 POT1 PPA2 PPARG PPFIBP2 PPHLN1 PPM1G PPM1H PPP1R12B PPP1R15A PPP1R16B PPP2CB
PPP2R5A PRCP PRDM11 PREB PREPL PREX1 PRIM1 PRIMA1 PRKAR1B PRKCG PRKCH PRKD3 PRKG2 PRP4K PRPF38B PRPSAP2 PRRC2B PRRG1 PSG1 PSG3 PSG4 PSG6 PSG7 PSG8 PSG9
PSMA1 PSMD12 PSMD8 PTMS PTPN11 PTPN13 PTPN21 PTPN9 PTPRG PTPRJ PTPRM PTPRN2 PYGB RAB10 RAB11FIP5 RAB13 RAB27A RAB30 RAB31 RAB3GAP2 RAB8B RALA RALB RALGAPA1 RALGAPA2
RALY RAP1B RAP1BL RAPGEF1 RAPH1 RARG RASA3 RASAL1 RASEF RASSF3 RBFOX3 RBKS RCN1 RDH10 RELB REPS2 RERG RET RETSAT REV3L RFFL RGS16 RHBDL3 RHOBTB1 RHOQ
RHPN2 RHPN2P1 RIC8B RICTOR RIGI RIMKLB RIMS4 RIN2 RIPK2 RNF103-CHMP3 RNF19A RNF220 RNF38 RNF43 ROCK2 RORC RPH3AL RPL27 RPL27A RPL28 RPL37A RPL37AP8 RPN2 RPS16 RPS27A
RPS4X RPS8 RPTOR RRM1 RYK S100PBP SACK1A SAMD4A SAMD4B SAP30L SAR1B SARM1 SCARB1 SCN1B SCN9A SCNN1A SCP2 SDCBP2 SDSL SELENOP SELL SEMA3A SEMA4A SEMA4G SERINC5
SET SETSIP SETX SFRP1 SFRP4 SGPP2 SH2D4A SH3BP5 SH3GLB1 SH3PXD2B SH3TC2 SHROOM2 SINHCAF SIPA1L3 SIRPA SKAP2 SLAIN1 SLC13A2 SLC16A2 SLC16A5 SLC16A7 SLC1A1 SLC1A2 SLC1A4 SLC20A2
SLC23A1 SLC23A2 SLC24A1 SLC25A37 SLC2A1 SLC30A3 SLC38A1 SLC38A12 SLC39A10 SLC39A11 SLC39A8 SLC41A2 SLC44A1 SLC45A1 SLC45A4 SLC47A1 SLC47A2 SLC4A7 SLC4A8 SLC5A11 SLC6A16 SLC7A2 SLC7A6 SLC7A7 SLC7A9
SLC9A3 SLC9A8 SLCO3A1 SLK SLMAP SMAD3 SMAD6 SMAD9 SMARCA1 SMARCD1 SMG9 SMOC1 SMTN SND1 SNED1 SNRNP25 SNRNP27 SNTB1 SNX1 SNX30 SOAT1 SORL1 SP2 SP5 SPAG1
SPAST SPCS2 SPDEF SPECC1 SPIDR SPINDOC SPTBN1 SPTBN4 SPTLC3 SPTSSA SPTSSB SRP9 SRRT SSH2 ST3GAL1 ST6GAL1 STAG2 STARD13 STAT1 STEAP2 STK35 STK39 STOM STT3B STX3
STXBP4 SULF2 SUMF1 SUMO2 SUPT4H1 SVEP1 SWI5 SYNDIG1 SYT1 SYT13 SYTL5 SYVN1 TACC1 TAF1 TAF15 TAF1L TANC2 TARBP1 TBC1D2B TBCD TBKBP1 TBXAS1 TCEA1 TCF12 TCF7
TCF7L1 TDRP TEAD2 TFDP1 TFDP3 TFPI TGFB1 TGFBI THBD THBS3 THSD4 THSD7A TJP1 TLE1 TLK1 TLL1 TLR1 TM9SF3 TMED7 TMED7-TICAM2 TMED8 TMEM106B TMEM131 TMEM160 TMEM229B
TMEM41B TMEM45A TMEM45B TMEM67 TMEM8B TMEM94 TMOD2 TMOD3 TNC TNFRSF10A TNFRSF10B TNFRSF10C TNFRSF10D TNNT1 TNPO3 TNRC6C TNS3 TOP1MT TOP2B TPD52L1 TPM1 TRAF3IP2 TRAPPC9 TRIM24 TRIM25
TRIM31 TRIM67 TRIM9 TRIO TRPM4 TRPM6 TSEN15 TSFM TSKU TSPAN14 TSPAN17 TSPAN9 TTC13 TTC3 TTC9 TTLL3 TTLL5 TUB TUBA1A TXNRD1 U2AF2 UBA2 UBAC2 UBAP2L UBASH3B
UBE2D2 UBE2H UBE2Q2 UBN1 UBTF UBXN2A UCHL1 UCK2 UCP2 UGT1A10 UGT1A7 UGT1A8 UGT1A9 ULK4 UNC5B UNC5D UPK1B USP31 VANGL2 VARS2 VASP VCL VCP VDR VMP1
VOPP1 VPS37B VPS41 VPS45 VPS54 WDR19 WDR55 WHRN WNK1 WWC1 WWC2 WWTR1 XDH XPO4 XPR1 XRCC5 YKT6 YPEL2 ZC3H8 ZDBF2 ZDHHC13 ZDHHC14 ZFHX3 ZHX2 ZHX3
ZMIZ1 ZMYND8 ZNF143 ZNF146 ZNF428 ZNF503 ZNF511 ZNF592 ZNF618 ZNF664 ZNF672 ZNF704 ZNRF3 ZZEF1

Set: PMC7260947-pnas.1912355117.sd02.xlsx-Sheet1-1185 Common Genes In D E Genes KD And AcAPE1 ACOGG1 G4 AR
Study: PMC7260947
